# Eicosanoid Metab Via Cytochrome P450 Monooxygenases Pathway WP4720

Organism: Homo sapiens
Source: Enrichr library WikiPathways 2024 Human
Set type: genes taking part in a curated pathway
Resource: https://www.wikipathways.org/

Genes (9):
- CYP2C18 (cytochrome P450 family 2 subfamily C member 18)
- CYP2C8 (cytochrome P450 family 2 subfamily C member 8)
- CYP4A11 (cytochrome P450 family 4 subfamily A member 11)
- CYP4A22 (cytochrome P450 family 4 subfamily A member 22)
- CYP4F12 (cytochrome P450 family 4 subfamily F member 12)
- CYP4F2 (cytochrome P450 family 4 subfamily F member 2)
- EPHX2 (epoxide hydrolase 2)
- PPARA (peroxisome proliferator activated receptor alpha)
- PPARG (peroxisome proliferator activated receptor gamma)
